Organism: Saccharomyces cerevisiae S288C
Source: Saccharomyces Genome Database phenotype annotations

Genes whose perturbation gives this phenotype (9):
- LEU2 (3-isopropylmalate dehydrogenase): null, classical genetics, 28.04% decrease in the concentration of isoamyl alcohol PMID:33502852
- ADH5 (alcohol dehydrogenase ADH5): null, classical genetics, sorghum juice fermentation medium | α-amino nitrogen (65mg/L PMID:33397627; null, classical genetics PMID:33502852
- AGP1 (amino acid transporter AGP1): null, classical genetics, sorghum juice fermentation medium | α-amino nitrogen (270mg/ PMID:33397627
- GDH1 (glutamate dehydrogenase (NADP(+)) GDH1): null, classical genetics, sorghum juice fermentation medium | α-amino nitrogen (65mg/L PMID:33397627
- ADH6 (NADP-dependent alcohol dehydrogenase): null, classical genetics PMID:33502852
- PDC1 (indolepyruvate decarboxylase 1): null, classical genetics, 16.77% decrease in the concentration of isoamyl alcohol PMID:33502852
- HOM6 (homoserine dehydrogenase): null, classical genetics, sorghum juice fermentation medium | α-amino nitrogen (270mg/ PMID:33397627
- BAT2 (branched-chain-amino-acid transaminase BAT2): null, classical genetics, sorghum juice fermentation medium | α-amino nitrogen (65mg/L PMID:33397627
- ILV1 (threonine ammonia-lyase ILV1): null, classical genetics, sorghum juice fermentation medium | α-amino nitrogen (65mg/L PMID:33397627; null, classical genetics, 13.62% decrease in the concentration of isoamyl alcohol PMID:33502852

Phenotype: chemical compound accumulation: decreased (isoamylol)
Parent terms: is a chemical compound accumulation: decreased
